# IPO8

Organism: Homo sapiens
Source: miEAA, miRTarBase mature

microRNAs (5):
hsa-miR-193b-3p hsa-miR-155-5p hsa-let-7b-5p hsa-miR-218-5p hsa-miR-1-3p
